# calcium/calmodulin-dependent protein kinase activity

Organism: Xenopus laevis
Source: Gene Ontology annotations
Aspect: molecular function
Evidence codes: IEA electronic annotation

Calmodulin-dependent catalysis of the reactions: ATP + a protein serine = ADP + protein serine phosphate; and ATP + a protein threonine = ADP + protein threonine phosphate. This activity require the presence of calcium-bound calmodulin.

Genes annotated directly: enables, IEA (14):
- camkk1.S (calcium/calmodulin-dependent protein kinase kinase 1 S homeolog)
- camk4.S (calcium/calmodulin-dependent protein kinase IV S homeolog)
- camk1.L (calcium/calmodulin-dependent protein kinase I L homeolog)
- camk2b.L (calcium/calmodulin dependent protein kinase (CaM kinase) II beta L homeolog)
- camk2d.S (calcium/calmodulin dependent protein kinase (CaM kinase) II delta S homeolog)
- camk2d.L (calcium/calmodulin dependent protein kinase (CaM kinase) II delta L homeolog)
- pnck.L (pregnancy up-regulated nonubiquitous CaM kinase L homeolog)
- camkk2.S (calcium/calmodulin-dependent protein kinase kinase 2, beta S homeolog)
- camkk2.L (calcium/calmodulin-dependent protein kinase kinase 2, beta L homeolog)
- camk2g.S (calcium/calmodulin dependent protein kinase (CaM kinase) II gamma S homeolog)
- camk4.L (calcium/calmodulin-dependent protein kinase IV L homeolog)
- camk2g.L (calcium/calmodulin dependent protein kinase (CaM kinase) II gamma L homeolog)
- camk1.S (calcium/calmodulin-dependent protein kinase I S homeolog)
- camk2b.S

Further genes annotated to more specific terms (4):
- phkg1.L (phosphorylase kinase, gamma 1 (muscle) L homeolog)
- phkg1.S (phosphorylase kinase, gamma 1 (muscle) S homeolog)
- eef2k.L (eukaryotic elongation factor 2 kinase L homeolog)
- phkg2.L (phosphorylase kinase, gamma 2 (testis) L homeolog)

Identifier: GO:0004683
Synonyms: Ca2+/CaM-dependent kinase activity; calcium- and calmodulin-dependent protein kinase activity; calmodulin regulated protein kinase activity; calmodulin-dependent protein kinase activity
Parent terms: is a protein serine/threonine kinase activity
Child terms with annotated genes: elongation factor-2 kinase activity (1); phosphorylase kinase activity (3)
